Gene set: control culture d21
Species: Homo sapiens
Database: Enrichr library Enrichr Users Contributed Lists 2020
Set type: gene lists contributed by users
Resource: https://maayanlab.cloud/Enrichr

Genes (475):
CD2 MRPL27 RABGAP1L KLRG1 ARPC3 WDR1 COX17 IL7R TRPS1 COTL1 HLA-DRA PCDH10 ZFHX3 CLASP2 PPM1F NSUN5P2 FCN1 SKA2 GGT3P MT2A DENND4C GLUL GIMAP5 MLLT3 KIR2DL4
REL WDR7 MAML2 IFI44 MNDA STAT6 RPL26 NF2 TNFRSF1B PLXNA4 HSPA5 GOLGB1 PARP12 PLCB2 RPL18 ARID5B TSC22D3 MINDY2 ANLN PTGIS KIR2DL5B KIR3DL3 DSTN SRSF1 ITGAD
CD93 IGFBP7 IRF2BP2 BAZ2B ATRX CORO2A GAS5 FNBP1 RPS11 BIRC3 KNSTRN RNF126 SLC43A1 SLC38A2 ZFP14 HMGB1 ANKRD26 ENDOD1 VPS13C MBD2 RPS3 PSMB8 MT1X CBX4 MAP1A
KIR2DL1 NNAT BACH2 CD59 NEB CDKN3 LPIN2 RPAP2 ARID4A SEMA4D BGLAP RABL6 REEP4 NDRG1 CREBRF SUGP1 KIR3DL1 BBC3 JUND FOXO3 S100A6 KLRB1 SERTAD2 DIXDC1 KLRK1
BOD1 PARP9 FABP5 CLIC4 CCL5 KIR2DS3 ETS1 BPTF FCN2 SATB1 CREBBP LDB2 CHMP5 CLEC2D FCGR3A ZBTB46 UBALD2 PXYLP1 HERPUD2 PRDX3 LIM2 MFSD6 RUMY1 LY75-CD302 SECISBP2L
FSD1 RRS1 CNOT6L CCR7 ZNF706 FASLG FAM216A XCL1 CD86 PYHIN1 ZBTB20 GIMAP8 MARCKS RRM2 ZFP36L1 PNRC1 PRKCB FAM43A NKX6-2 FBXW8 RFLNB TIMM8B BTG1 IFIT3 ARL6IP1
IL3RA SPAG9 CXXC5 F2R PPP1R14C AK9 SPTSSB ZNF292 ZNF853 CXCR4 UBASH3B PDE6G MACF1 SMG1 ASAP1 GZMH RAB11FIP5 RALGAPA2 GGCX GABARAPL3 HLA-DMB PSME2 AKAP9 STK35 CD3E
AOAH ALYREF SGK1 JAML POFUT1 CYBB FAM3C CCNJL ARHGEF9 DUSP2 CDC42 TLN1 GABARAPL1 VCAN LSM1 COQ2 MOB3B GGTLC1 CASS4 E2F2 OSM MGAT5 GGTLC3 KIR2DP1 RMND5B
GPATCH2L RNF145 LSM4 CCDC28A SMARCA2 ABCC5 LEPROT ABCB1 ACSM3 CHURC1 TXNDC5 ARPC1A CD247 PUDP CDCA7 LTA PPCS MYO1E PIK3R2 LMNB1 BCKDHA FLNA TUBA1C ADGRG1 RNASE6
SPOCK2 SPINT2 FABP5P3 RXRA PDAP1 KATNAL1 RPLP2 NLRC3 IL17RA DHX40 KIR2DS5 GLCCI1 APIP SOCS1 ME1 DENND2D SLC2A3 SLC4A1AP MMP25 ITGB1BP1 NOP53 KIFAP3 CERK KLRC4-KLRK1 SURF4
PLXNA1 ZNRF1 MAP3K3 TCF3 TNFSF12-TNFSF13 OAS3 CST3 KIR2DS1 IMP4 PIK3IP1 CCNB1 HDAC7 GIMAP7 DUSP5 PHLDA1 RAD51AP1 PPIL1 TNFSF12 AQP3 PIK3R5 SNAP23 ADORA2A SYTL2 GIMAP4 RPL13A
CBL KIR2DS2 MAP2K7 CDKN1A ANP32E RAB11FIP4 SMCHD1 SIRPB1 GGTLC2 PPP1R26 NGRN GCC2 SNRPC CYB5A CD8A P4HB GGT1 NSUN5 PTGDR MX1 FCMR ABLIM1 PRSS57 GNPDA1 MX2
CD9 PLXDC2 RPS14 KIR3DL2 RUMY3 KIR2DL5A YWHAB LMO4 ATP2A3 RPL26L1 NSD1 LBH UBE2S SUSD1 RCAN3 GIMAP6 MPZL1 ATM NDUFA2 TC2N KMT2A TNRC6B RASGRP1 RPS18 PCGF3
CH25H RPL7A ARL10 NPTX1 UTRN FOXC1 RPL39 PTPN14 RAP2B CYP51A1 LY75 SLC25A18 RAB1A TPT1P8 ARL14EP PRSS21 RBM47 MINPP1 SLC2A14 RUMY2 MXD4 NAIF1 ATL1 NBAS ABCG2
SDF2L1 IRS2 FN1 FHL3 EMP1 TTC39B MED13 TMEM185B TCP11L2 BNIP3L IMPA1 FAM193A SSBP3 LMNA HLA-DQB1 GIMAP1 LAMP2 GLRX5 PSMA3 B4GALT5 FGFR1 ACSL4 REV3L FCGR3B SIRPG
PALD1 ZYG11B ITM2A OAS1 TMEM70 SLFN5 PSEN2 EXOC4 YWHAQ NUCB2 MTHFR SPIB RERE HIVEP2 TTC22 PDIA4 KIR3DS1 USP18 ERC1 RICTOR TRAPPC6A RUNX1 SCAPER BOD1L1 E2F1
DOCK8 RAB24 CHD1 KIF20A LRP12 SPRY1 COX7C CREB1 MMGT1 TRIP10 ITPKB SRPRB YPEL1 BIRC6 NIPBL XCL2 SSR1 GGT2P CLK1 USP41P CD109 SDC4 CD70 BOD1L2 TXNIP
RUMY4 SOX4 LTB MPG CSNK1G3 ARHGAP26 LCK UBE2C SEC61B FURIN CD74 TCF7 KIR2DL2 MTHFD2 SETD1A NR3C1 KIR3DP1 B3GAT1 TPT1 GPAT3 ARL2 PVT1 GZMB KIR2DL3 IL16
ARAP2 PDCD4 SORT1 SLAMF6 CD37 JMJD1C NIPSNAP1 HKDC1 KIR2DS4 SYNE1 IL27RA TRUB1 APP NKTR CD84 KCNK6 SCN2A SEC23B GNA15 HLA-DQB2 TIMP2 BRWD1 SMIM15 BORA GYPC
